# ZNF85 (zinc finger protein 85)

Organism: Homo sapiens
Source: DoRothEA, low-confidence levels D and E
Confidence scale: A (highest, curated) to E (lowest, predicted from motifs or co-expression)

Confidence E, negative mode of regulation (571):
ABCC10, ABCC11, ABCD3, ABHD3, ABRACL, ACTA2, ACTR10, ACTRT3, ADGRB2, ADK, AGMO, AHCYL1, AKAP7, AKNAD1, AKR1C1, AKR1C2, AKR1C3, ALG6, AMPD2, AMPD3, ANKRD13A, ANKS4B, ANXA9, AOC1, APBA3,
APH1B, APOE, ARF3, ARHGAP39, ARHGEF26, ARHGEF6, ARHGEF7, ARIH2, ARMCX5, ASB11, ASB18, ASCC3, ASIC3, ASRGL1, ASTE1, ATAD5, ATXN2L, BBS9, BEAN1, BIVM, BLTP1, BORA, BRIP1, BRSK1, BRWD1,
BSND, BST2, BTNL8, C10orf88, C10orf90, C17orf75, C2orf81, C4orf46, CABYR, CACNA1C, CACNA1D, CACNA2D3, CAPN14, CARF, CASP9, CBLN2, CBR4, CCDC112, CCDC138, CCDC15, CCDC170, CCDC18, CCDC180, CCDC186, CCDC77,
CCDC81, CCL7, CCNB1IP1, CCNY, CD2AP, CD40LG, CDK11A, CDK16, CDNF, CENPBD1P, CENPH, CENPK, CENPQ, CEP112, CEP295, CHAC2, CHD3, CHD8, CHMP4A, CHRM1, CIMIP1, CKAP2, CLIP1, CLK1, CLLU1,
CLRN1, CMKLR2, CMTM3, CNOT2, CNTN3, CNTRL, COL5A2, COMMD9, COPE, COPS7B, COX15, COX18, CP, CPT2, CRP, CRYGB, CUL4B, CYP19A1, CYP20A1, CYP27C1, CYP2R1, DCDC1, DCK, DDHD2, DDX19B,
DDX39A, DECR1, DENND10, DEUP1, DHX32, DHX9, DMAC2L, DMTF1, DNAAF2, DOCK11, DOCK4, DSN1, DUS4L, DYNLT2B, DZANK1, EFCAB11, EHHADH, EIF3H, ELAC1, ELMOD2, ELOVL5, ENOX2, ENPP1, ERC1, ERI2,
ERMAP, ERMARD, EXOC4, EXOC5, FAABTP, FAAP24, FAIM, FAM107A, FAM120A, FAM135A, FANCM, FBXL19, FBXO17, FBXO4, FBXO43, FBXO5, FBXW11, FCER1A, FCER1G, FCRL2, FCRLB, FEM1A, FHL1, FIMP1, FOSB,
FOSL2, FPR3, FRYL, FSD2, FSHR, G2E3, G6PD, GAL3ST1, GAL3ST3, GARNL3, GDF9, GEN1, GINS1, GKAP1, GLO1, GLT8D1, GLYATL3, GNG11, GNG4, GPR174, GPR34, GRAMD1B, GRIN2A, GSTM5, GSTZ1,
GTF3C3, GTSE1, H2AC15, H6PD, HARS2, HAS1, HCRTR2, HDDC3, HEATR6, HENMT1, HEXB, HFE, HFM1, HIRIP3, HSFY2, HYAL2, IFI6, IFIT2, IFNE, IFT70A, IFT70B, IFTAP, IMPACT, INO80, INO80C,
INTS14, IRAG2, JAM3, KCNJ10, KCNJ15, KCNJ18, KCNS3, KCTD13, KDM3B, KDM4C, KIF11, KIF20B, KIF22, KIF4B, KIFC3, KLHDC1, KLHL21, KLHL25, KNTC1, KRT26, KRT38, KSR1, LAG3, LANCL2, LBHD1,
LCE3C, LCMT2, LCP1, LDB2, LDLRAD4, LIAS, LIPA, LIPK, LMCD1, LONRF1, LRCH4, LRRC39, LRRC58, LRRC75B, LYPLAL1, MACF1, MAEA, MAGEB18, MAP10, MAP2K4, MAP3K19, MAPK8IP2, MARCHF10, MARCKS, MCF2L,
MCHR2, MDP1, MEIS2, MFRP, MGME1, MICOS10, MICOS10-NBL1, MID2, MIS18BP1, MMP19, MMS22L, MNS1, MRGPRX4, MRPL46, MRPL54, MRPS18B, MSANTD2, MSMP, MSR1, MT1E, MTBP, MTERF1, MTIF2, MTMR1, MTUS1,
MVB12B, MYH11, NDUFB4, NDUFB5, NEK1, NEMP1, NFAT5, NFKBID, NFXL1, NHLRC3, NLRC4, NOX4, NPIPB3, NR2F1, NUDCD1, NUF2, NUP37, NXN, NXPE1, NYAP2, ODR4, OGT, OR10G7, OR10G8, OR12D2,
OR14J1, OR1B1, OR2A1, OR2A25, OR3A2, OR52J3, OR52W1, OR56A4, ORC3, OSGEPL1, PAFAH2, PALM2AKAP2, PARP9, PARPBP, PCBD2, PCDHGA8, PCDHGB4, PCGF2, PFDN2, PFKM, PHF3, PHF7, PI4K2A, PIAS2, PIGB,
PIGF, PIK3CB, PIK3R1, PJA1, PLCD1, PLEKHB2, PLEKHG5, PLK4, PLPP6, PLS1, PMM1, PMS1, PMS2, POC5, POLE, POU6F2, PPCS, PPEF1, PPFIA2, PPIP5K2, PPP1R36, PPP1R3A, PPP3R1, PRDX1, PRIM1,
PRKACA, PRKCQ, PRR16, PRRC2B, PRRC2C, PRTFDC1, PSD3, PSORS1C1, PTCD3, PTPN4, RAB11FIP1, RAB27A, RAB2B, RABGAP1L, RAD51AP1, RALGAPA1, RBBP8, RBL2, RBM26, RBM43, RCAN3, RCBTB2, RCSD1, RELA, RERGL,
REV3L, RFC3, RFC5, RGL4, RGS12, RGS9, RHOXF2B, RIMS1, RMDN1, RMDN2, RMI1, RNF112, RNF135, RNF167, RNF170, RNF40, RNFT1, RO60, RPS3, RSRC2, RUNX2, SARDH, SCG3, SCIN, SEC23IP,
SEPSECS, SETDB2, SFT2D3, SGK1, SGO2, SH3YL1, SIMC1, SLAIN1, SLC14A1, SLC18B1, SLC24A1, SLC25A40, SLC26A4, SLC35A1, SLC35E3, SLC43A1, SLC44A3, SLC4A5, SLC4A7, SLC4A8, SLC67A1-AS, SLC71A2, SLCO5A1, SMIM21, SMN2,
SNAI1, SNRK, SNRNP70, SNTG1, SNX16, SNX27, SORBS3, SOWAHB, SOX13, SOX4, SPDL1, SPEF2, SPINT4, SPMIP4, SPTA1, ST20, ST7, ST7L, STAMBPL1, STIL, STK32C, STK36, STK40, STPG3, SUCLG1,
SUFU, SULF1, SUPT7L, SYNE1, SYNPO2, SYTL2, TAL1, TAS2R1, TATDN3, TBC1D31, TBC1D4, TCF4, THAP11, THAP9, TIMMDC1, TIPE3, TLE3, TLE4, TLL1, TMCO5A, TMEM11, TMEM132D, TMEM17, TMEM65, TMOD3,
TNFSF13B, TOPBP1, TPK1, TPR, TRAM1L1, TRAPPC11, TRIM34, TRIM38, TSC22D3, TTC8, TYRP1, UBD, UNC13C, USH2A, VPS50, VSNL1, WDR59, WDR5B, WHRN, XRCC2, XRCC5, YEATS4, ZBTB14, ZBTB21, ZCCHC4,
ZDHHC3, ZDHHC6, ZFYVE1, ZIK1, ZKSCAN4, ZNF100, ZNF107, ZNF124, ZNF138, ZNF18, ZNF180, ZNF182, ZNF257, ZNF268, ZNF287, ZNF33A, ZNF354B, ZNF391, ZNF396, ZNF429, ZNF43, ZNF430, ZNF440, ZNF486, ZNF529,
ZNF544, ZNF596, ZNF623, ZNF624, ZNF672, ZNF675, ZNF681, ZNF682, ZNF70, ZNF714, ZNF717, ZNF736, ZNF737, ZNF75D, ZNF763, ZNF92, ZSCAN12, ZSCAN31, ZWILCH, ZWINT, ZYX
